icosatetraenoic acid binding
Homo sapiens, Gene Ontology annotations

Binding to icosatetraenoic acid, any straight-chain fatty acid with twenty carbon atoms and four double bonds per molecule.

Identifier: GO:0050543
Synonyms: eicosatetraenoic acid binding
Parent terms: is a long-chain fatty acid binding
Child terms with annotated genes: arachidonate binding (7)
Aspect: molecular function
Evidence codes: IEA electronic annotation

Genes annotated directly (1):
- FABP3 (fatty acid binding protein 3): enables, IEA

Further genes annotated to more specific terms (7):
- ALOX5AP (arachidonate 5-lipoxygenase activating protein)
- GPR31 (G protein-coupled receptor 31)
- PPARG (peroxisome proliferator activated receptor gamma)
- S100A8 (S100 calcium binding protein A8)
- S100A9 (S100 calcium binding protein A9)
- STX3 (syntaxin 3)
- TMEM175 (transmembrane protein 175)
